# D609

Organism: Homo sapiens
Source: Probes & Drugs

Targets (11):
- ALDH1A1 (aldehyde dehydrogenase 1 family member A1): biochemical pActivity 5.05
- CA9 (carbonic anhydrase 9): biochemical pActivity 6.19
- BLM (BLM RecQ like helicase): biochemical pActivity 7.75
- LMNA (lamin A/C): biochemical pActivity 4.95
- NFO: biochemical pActivity 6.35
- GMNN (geminin DNA replication inhibitor): biochemical pActivity 4.45
- CA2 (carbonic anhydrase 2): biochemical pActivity 8.18
- FTL (ferritin light chain): biochemical pActivity 4.9
- CA1 (carbonic anhydrase 1): biochemical pActivity 7.2
- MAPT (microtubule associated protein tau): biochemical pActivity 5.15
- CA12 (carbonic anhydrase 12): biochemical pActivity 6.08
